Organism: Homo sapiens
Source: Enrichr library PFOCR Pathways 2023
Set type: genes read from a pathway figure of a published paper
Resource: https://pfocr.wikipathways.org/

Genes (9):
- G6PDX
- MTOR (mechanistic target of rapamycin kinase)
- PDK1 (pyruvate dehydrogenase kinase 1)
- LDHA (lactate dehydrogenase A)
- PTEN (phosphatase and tensin homolog)
- TSC2 (TSC complex subunit 2)
- TSC1 (TSC complex subunit 1)
- G6PD (glucose-6-phosphate dehydrogenase)
- TIGAR (TP53 induced glycolysis regulatory phosphatase)

Gene list: PMC5122440 F2
Study: PMC5122440
